Organism: Mus musculus
Source: Rat Genome Database disease ontology annotations
Evidence codes: IAGP association of genotype and phenotype; ISO sequence orthology

Genes annotated directly (1):
- Myt1l (myelin transcription factor 1-like): IAGP from MouseDO; ISO from OMIM; ISO from ClinVar PMID:25741868

Disease: autosomal dominant intellectual developmental disorder 39
An autosomal dominant intellectual developmental disorder that has material basis in an autosomal dominant heterozygous mutation in the MYT1L gene on chromosome 2p25.3.
Identifier: DOID:0070069
Synonyms: autosomal dominant mental retardation 39; autosomal dominant mental retardation 39, and obesity; autosomal dominant non-syndromic intellectual disability 39; INTELLECTUAL DISABILITY, AUTOSOMAL DOMINANT 39; MRD39; MYT1L-RELATED CONDITION
Parent terms: is a autosomal dominant intellectual developmental disorder
